KCNC1 (Homo sapiens): relations recorded in curated interaction databases

KCNC1 interacts with ANK3 (BioGRID/HPRD) [PMID 12805291]; CAMK2A (BioGRID) [PMID 19213956]; DLG1 (BioGRID) [PMID 19213956]; KCNC2 (BioGRID) [PMID 12805291]; KCNC3 (BioGRID) [PMID 33961781]; KCNC4 (IntAct/BioGRID) [PMID 28514442, 33961781]; KCNG3 (BioGRID/HPRD) [PMID 12060745]; KCNH1 (BioGRID) [PMID 12060745]; KCNV2 (BioGRID/HPRD) [PMID 12060745]; LPAR3 (IntAct/BioGRID) [PMID 32296183]; SOST (IntAct) [PMID 22206666]; SRC (BIND) [PMID 2582238]; TMBIM6 (IntAct/BioGRID) [PMID 32296183]; TRARG1 (BioGRID) [PMID 32296183].